# cell leading edge

Organism: Dictyostelium discoideum
Source: Gene Ontology annotations
Aspect: cellular component
Evidence codes: IC inferred by curator; IDA direct assay; IEA electronic annotation; IMP mutant phenotype; TAS traceable author statement

The area of a motile cell closest to the direction of movement.

Genes annotated directly (99):
- abiA (component of SCAR regulatory complex): part of, IC PMID:22891261
- abpA (actin binding protein A): located in, IDA (existence overlaps asexual reproduction) PMID:18269770; IDA (existence overlaps chemotaxis to cAMP) PMID:18269770; IDA PMID:22239817
- abpC (actin binding protein): located in, IDA (existence overlaps asexual reproduction) PMID:18269770; IDA PMID:26482849
- abpE-1 (actin binding protein E): located in, IDA PMID:16449327
- abpE-2 (actin binding protein E): located in, IDA PMID:16449327
- act1 (hypothetical protein): is active in, IDA (existence overlaps chemotaxis to cAMP) PMID:29118357
- act10 (hypothetical protein): located in, TAS PMID:11257435; IDA (existence overlaps chemotaxis to cAMP) PMID:29118357
- act11 (hypothetical protein): is active in, IDA (existence overlaps chemotaxis to cAMP) PMID:29118357
- act12 (hypothetical protein): is active in, IDA (existence overlaps chemotaxis to cAMP) PMID:29118357
- act13 (hypothetical protein): is active in, IDA (existence overlaps chemotaxis to cAMP) PMID:29118357
- act14 (hypothetical protein): is active in, IDA (existence overlaps chemotaxis to cAMP) PMID:29118357
- act15 (hypothetical protein): is active in, IDA (existence overlaps chemotaxis to cAMP) PMID:29118357
- act16 (hypothetical protein): is active in, IDA (existence overlaps chemotaxis to cAMP) PMID:29118357
- act19 (hypothetical protein): is active in, IDA (existence overlaps chemotaxis to cAMP) PMID:29118357
- act2 (hypothetical protein): is active in, IDA (existence overlaps chemotaxis to cAMP) PMID:29118357
- act20 (hypothetical protein): is active in, IDA (existence overlaps chemotaxis to cAMP) PMID:29118357
- act21 (hypothetical protein): is active in, IDA (existence overlaps chemotaxis to cAMP) PMID:29118357
- act22 (hypothetical protein): located in, IDA (existence overlaps chemotaxis to cAMP) PMID:29118357
- act3 (hypothetical protein): located in, IDA (existence overlaps chemotaxis to cAMP) PMID:29118357
- act4 (hypothetical protein): is active in, IDA (existence overlaps chemotaxis to cAMP) PMID:29118357
- act5 (hypothetical protein): is active in, IDA (existence overlaps chemotaxis to cAMP) PMID:29118357
- act6 (hypothetical protein): is active in, IDA (existence overlaps chemotaxis to cAMP) PMID:29118357
- act7 (hypothetical protein): is active in, IDA (existence overlaps chemotaxis to cAMP) PMID:29118357
- act8 (hypothetical protein): is active in, IDA (existence overlaps chemotaxis to cAMP) PMID:29118357
- act9 (hypothetical protein): is active in, IDA (existence overlaps chemotaxis to cAMP) PMID:29118357
- arcA (actin related protein 2/3 complex, 41 kDa subunit): located in, IC PMID:22891261
- arcB (actin related protein 2/3 complex, 34 kDa subunit): colocalizes with, IC PMID:22891261
- arcC (actin related protein 2/3 complex, 21 kDa subunit): colocalizes with, IC PMID:22891261
- arcD (actin related protein 2/3 complex, 20 kDa subunit): colocalizes with, IDA PMID:22891261
- arcE (actin related protein 2/3 complex, 16 kDa subunit): colocalizes with, IC PMID:22891261
- arpB (actin related protein 2): colocalizes with, IDA PMID:22264729
- arpC (actin related protein 3): is active in, IDA PMID:14711408; IDA PMID:17126332
- carA-1 (G-protein-coupled receptor): is active in, IDA (existence overlaps chemotaxis to cAMP) PMID:18469015
- carA-2 (G-protein-coupled receptor): is active in, IDA (existence overlaps chemotaxis to cAMP) PMID:18469015
- carmil (leucine-rich repeat-containing protein): is active in, IDA PMID:11425877
- cbpA (calcium-binding protein): located in, IDA PMID:10896781
- corB (WD-40 repeat-containing protein): located in, IDA PMID:20071332
- cpnD (copine D): located in, IDA PMID:41993478
- ctxA (actin binding protein): is active in, IDA (existence overlaps chemotaxis to cAMP) PMID:8752217 | located in, IEA
- ctxB (cortexillin II): is active in, IDA (existence overlaps chemotaxis to cAMP) PMID:8752217 | located in, IEA
- dagA (PH domain-containing protein): is active in, IDA PMID:17126332
- DAip1 (WD40 repeat-containing protein): colocalizes with, IDA PMID:10427097; IDA PMID:17126332
- DDB_G0269272 (hypothetical protein): located in, IDA PMID:35186938
- DDB_G0271806 (RapGAP/RanGAP domain-containing protein): located in, IDA (existence overlaps chemotaxis to cAMP) PMID:19284976
- DDB_G0274775 (hypothetical protein): located in, IDA (existence overlaps cell migration) PMID:20547830
- DDB_G0281891 (RabGAP/TBC domain-containing protein): is active in, IDA (exists during chemotaxis to cAMP) PMID:24349132
- DDB_G0284167 (RNA recognition motif-containing protein RRM): located in, IDA (existence overlaps mitotic cytokinesis; existence overlaps chemotaxis to cAMP) PMID:27569394
- DDB_G0287875 (ras association domain-containing protein): is active in, IDA (existence overlaps chemotaxis to cAMP) PMID:23135995 | located in, IDA (part of chemotaxis to cAMP) PMID:40934557
- DDB_G0289987 (hypothetical protein): located in, IDA (part of chemotaxis to cAMP) PMID:29118357
- DDB_G0293044 (hypothetical protein): located in, IDA (part of chemotaxis to cAMP) PMID:29626371
- DDB_G0293920 (hypothetical protein): is active in, IDA (part of response to cAMP) PMID:33978708
- DDB_G0294557 (hypothetical protein): located in, IDA PMID:24807902
- DG1105 (armadillo-like helical domain-containing protein): located in, IMP (existence overlaps chemotaxis to cAMP) PMID:20493808
- docD (DOCK family protein): located in, IDA PMID:19037099
- dymB (dynamin B): located in, IDA PMID:21086149
- eb1 (microtubule-associated protein EB1): colocalizes with, IDA PMID:12134070
- elmoE (engulfment and cell motility ELM family protein): located in, IDA PMID:22264729
- erkA (ERK subfamily protein kinase): is active in, IDA PMID:12062087
- fimA (actin binding protein): located in, IDA PMID:9017597
- gacW (RhoGAP domain-containing protein): is active in, IDA (exists during chemotaxis to cAMP) PMID:35583107
- gbpC (DEP domain-containing protein): located in, IDA (existence overlaps response to electrical stimulus) PMID:19346484
- gcA (guanylyl cyclase): located in, IDA (part of response to electrical stimulus) PMID:19346484
- glkA (GSK family protein kinase): is active in, IDA (existence starts and ends during chemotaxis to cAMP) PMID:29355521
- gpbB (hypothetical protein): part of, IDA PMID:24930026
- hspc300 (component of SCAR regulatory complex): located in, IDA PMID:21401524; IDA PMID:22891261
- kif5 (kinesin family member 5): part of, IDA PMID:14623897
- lst8 (WD40 repeat-containing protein): located in, IDA (existence overlaps chemotaxis to cAMP) PMID:29118357
- mekA (MAP kinase kinase): is active in, IDA PMID:12062087
- myoA (class I myosin): is active in, IDA (existence starts and ends during chemotaxis) PMID:26801966 | located in, IEA
- myoB (class I myosin): located in, IDA PMID:17126332
- myoC (class I myosin): is active in, IDA PMID:8609164 | located in, IEA
- myoD (class I myosin): located in, IDA PMID:8325874
- myoE (class I myosin): located in, IDA PMID:16443752; IDA (existence overlaps chemotaxis) PMID:26801966; IEA
- myoF (class I myosin): located in, IDA (existence overlaps chemotaxis) PMID:26801966; IEA
- myoI (class VII unconventional myosin): part of, IDA PMID:11267868; IDA PMID:17671169
- myoK (class I myosin): located in, IDA PMID:10652255; IEA
- napA (component of SCAR regulatory complex): part of, IC PMID:22891261
- nhe1 (Na-H exchanger): is active in, IDA (existence overlaps response to starvation) PMID:25149514
- pakB (PAKA subfamily protein kinase): located in, IDA (existence overlaps cell migration) PMID:15509655
- phdA (PH domain-containing protein): located in, IDA PMID:11352940
- phg2 (ARK family protein kinase): colocalizes with, IDA PMID:17371831
- pikA (phosphatidylinositol-4,5-diphosphate 3-kinase): located in, IDA (existence overlaps chemotaxis to cAMP) PMID:12062104
- pikB (phosphatidylinositol-4,5-diphosphate 3-kinase): located in, IDA (existence overlaps chemotaxis to cAMP) PMID:12062104; IDA (existence starts and ends during response to electrical stimulus) PMID:19346484
- pikF (phosphatidylinositol 3-kinase): located in, IDA (part of chemotaxis to cAMP) PMID:29118357
- pirA (component of SCAR regulatory complex): part of, IC PMID:22891261
- pkbA (AKT family protein kinase): located in, IDA (existence overlaps response to electrical stimulus) PMID:19346484
- plaA (calcium-independent PLA2): located in, IDA (part of chemotaxis to cAMP) PMID:29118357
- racC (Rho GTPase): is active in, IDA PMID:16968699
- rapgap1 (RapGAP/RanGAP domain-containing protein): is active in, IDA (existence starts and ends during chemotaxis to cAMP) PMID:18039932
- rapgapB (RapGAP/RanGAP domain-containing protein): is active in, IDA (exists during chemotaxis to cAMP) PMID:18039932
- rasC (Ras GTPase): is active in, IC (part of response to cAMP) PMID:20493808
- rasG (Ras GTPase): is active in, IDA (existence overlaps response to cAMP) PMID:15534002
- sahA (AdoHyc hydrolase): colocalizes with, IDA PMID:17172447
- scrA (hypothetical protein): located in, IDA PMID:16822579; IMP PMID:17314411
- sgcA (guanylyl cyclase): located in, IDA PMID:16790492; IDA (part of response to electrical stimulus) PMID:19346484; IDA (part of chemotaxis to cAMP) PMID:29118357
- talB (hypothetical protein): located in, IDA (part of cell migration) PMID:30946777
- vasP (vasodilator-stimulated phosphoprotein): located in, IDA PMID:12388544
- wipA (WH2 domain-containing protein): located in, IDA PMID:16899512
- xacA (RhoGAP domain-containing protein): colocalizes with, IDA PMID:11285226

Further genes annotated to more specific terms (31):
- act17 (hypothetical protein)
- act24 (hypothetical protein)
- cadA (calcium-dependent cell adhesion molecule-1)
- cbpB (calcium-binding protein)
- cofA (hypothetical protein)
- DDB_G0276791 (leucine-rich repeat-containing protein)
- DDB_G0278629 (hypothetical protein)
- DDB_G0281669 (hypothetical protein)
- DDB_G0282055 (C2 domain-containing protein)
- DDB_G0282263 (leucine-rich repeat-containing protein)
- DDB_G0283441 (hypothetical protein)
- DDB_G0283827 (WASP-related protein)
- DDB_G0285081 (leucine-rich repeat-containing protein)
- DDB_G0286003 (leucine-rich repeat-containing protein)
- DDB_G0286681 (hypothetical protein)
- DDB_G0291263 (hypothetical protein)
- DG1112 (RasGTPase-activating protein)
- efaAI (elongation factor 1 alpha)
- efaAII (elongation factor 1 alpha)
- fia (actin domain-containing protein)
- gapA (IQGAP-related protein)
- gxcA (IQ calmodulin-binding domain-containing protein)
- limE (LIM-type zinc finger-containing protein)
- nap1 (hypothetical protein)
- ngap (C2 domain-containing protein)
- qkgA-1 (ROCO family protein kinase)
- qkgA-2 (ROCO family protein kinase)
- rac1A (Rho GTPase)
- rac1B (Rho GTPase)
- rapA (Ras GTPase)
- spnA (protein serine/threonine phosphatase)

Identifier: GO:0031252
Synonyms: front of cell; leading edge of cell
Parent terms: is a cellular anatomical structure
Child terms with annotated genes: ruffle (8); lamellipodium (51); leading edge membrane (7); leading edge of lamellipodium (22); cell leading edge cell cortex (7)
